microRNA: cfa-miR-508b
Species: Canis lupus familiaris
Database: miRDB v6.0
Method: targets predicted by MirTarget, scored from 50 to 100; a score above 80 is most likely real

Predicted targets, score 80 to 90 (14):
ANKRD23 COL28A1 COX18 FAM32A GRIK2 NCOA2 NLK ODF2 PPP1R1C PRTG SCN2B TAF4B TMCC1 VAPB

Predicted targets, score 90 to 100 (3):
CCDC15, PUM1, CDK8

Transcript models since retired from RefSeq, score 80 or more (48):
- XM_005617672
- XM_005617675
- XM_005617677
- XM_005617679
- XM_005617680
- XM_005620658
- XM_005620659
- XM_005624271
- XM_005628165
- XM_005630146
- XM_005635191
- XM_005640326
- XM_005641575
- XM_014108914
- XM_014108915
- XM_014108916
- XM_014108917
- XM_014108918
- XM_014109221
- XM_014109223
- XM_014109224
- XM_014109225
- XM_014109359
- XM_014109994
- XM_014109998
- XM_014110005
- XM_014110008
- XM_014110015
- XM_014110392
- XM_014112990
- XM_014113989
- XM_014113990
- XM_014116430
- XM_014117767
- XM_014117768
- XM_014119581
- XM_014121569
- XM_014121570
- XM_014121572
- XM_014121574
- XM_014121575
- XM_014121576
- XM_539059
- XM_546814
- XM_547195
- XM_844560
- XM_848369
- XM_860226
